Relations of Homo sapiens CCND3 in curated interaction databases, through Pathway Commons

CCND3 interacts with AKAP8 (BioGRID/HPRD) [PMID 14641107]; AMBRA1 (BioGRID) [PMID 33854239]; AMOTL2 (IntAct/BioGRID) [PMID 34591612]; APP (BioGRID) [PMID 21832049]; AREG (IntAct/BioGRID/HPRD) [PMID 11469683, 25241761]; ATF5 (BioGRID/HPRD) [PMID 15358120, 21988832]; ATP5F1C (IntAct/BioGRID/HPRD) [PMID 16169070]; C14orf119 (IntAct/BioGRID) [PMID 32296183]; CASP2 (BioGRID/HPRD) [PMID 12011445]; CCDC13 (IntAct/BioGRID) [PMID 32296183]; CCNA2 (BioGRID) [PMID 35831314]; CCND1 (DIP) [PMID 17517622]; CDK1 (IntAct/BioGRID) [PMID 26186194, 26496610, 28514442, 33961781]; CDK11B (BioGRID/HPRD) [PMID 12082095, 21988832]; CDK14 (IntAct/DIP/BioGRID/HPRD) [PMID 17517622]; CDK16 (IntAct/BioGRID) [PMID 32296183]; CDK18 (IntAct/BioGRID) [PMID 32296183]; CDK2 (IntAct/BioGRID) [PMID 9716181, 16782892, 26186194, 26496610, 28514442, 33854235 and 4 more]; CDK3 (IntAct/BioGRID) [PMID 32296183]; CDK4 (BIND/IntAct/DIP/BioGRID/HPRD) [PMID 9106657, 9508775, 9716181, 10342870, 10477583, 11360184 and 26 more]; CDK5 (IntAct/BioGRID) [PMID 23455922, 23602568, 26186194, 28514442, 32296183, 33961781 and 1 more]; CDK6 (BIND/IntAct/DIP/BioGRID/HPRD) [PMID 8114739, 9716181, 10477583, 11360184, 15232106, 16096642 and 20 more]; CDKN1A (BIND/IntAct/DIP/BioGRID) [PMID 8756624, 9716181, 15232106, 16189514, 17517622, 21988832 and 16 more]; CDKN1B (IntAct/BioGRID/HPRD) [PMID 8978686, 9716181, 10342870, 10597239, 11360184, 14597415 and 7 more]; CDKN1C (IntAct/BioGRID) [PMID 26186194, 28514442, 33961781, 34591612].
CCND3 interacts with CDKN2C (IntAct/BioGRID) [PMID 26186194, 28514442, 33961781]; CDKN2D (IntAct/BioGRID) [PMID 32296183]; CLU (BioGRID) [PMID 26186194]; CRABP2 (IntAct/BioGRID/HPRD) [PMID 12482873, 32296183]; CREBBP (IntAct/BioGRID) [PMID 26186194, 28514442, 33961781]; CTBP1 (IntAct) [PMID 27107012]; DMRTB1 (BioGRID) [PMID 30217970]; DMTF1 (HPRD) [PMID 8887674]; DTNBP1 (IntAct/BioGRID/HPRD) [PMID 16189514, 27130439]; DYRK1A (BioGRID) [PMID 30773093]; EFEMP2 (IntAct/BioGRID/HPRD) [PMID 16189514]; EIF3K (IntAct/BioGRID/HPRD) [PMID 15327989, 21988832]; ENG (IntAct/BioGRID) [PMID 31540324]; ETV1 (IntAct/BioGRID) [PMID 21988832]; FAS (IntAct/BioGRID) [PMID 21988832]; FBH1 (BioGRID) [PMID 35438057]; FBXO7 (BIND) [PMID 16096642]; FHL3 (BioGRID) [PMID 30217970]; GC (BioGRID) [PMID 21988832]; HERC5 (BioGRID) [PMID 34147029]; HGS (IntAct/BioGRID) [PMID 32296183]; HNRNPL (BioGRID) [PMID 28611215]; KIFC3 (IntAct/BioGRID) [PMID 32296183]; KLK5 (IntAct/BioGRID) [PMID 26186194, 28514442, 33961781]; LSM3 (BioGRID) [PMID 30217970].
CCND3 interacts with MAF1 (IntAct/BioGRID/HPRD) [PMID 16189514]; MAPK4 (HPRD) [PMID 16360641]; MAPK6 (BioGRID) [PMID 21988832]; MCM10 (BIND/IntAct/BioGRID/HPRD) [PMID 15232106, 16189514]; MKRN2 (BioGRID) [PMID 32460013]; MNS1 (IntAct/BioGRID) [PMID 32296183]; MYB (IntAct/BioGRID) [PMID 21988832]; NCOA2 (BioGRID/HPRD) [PMID 12130539]; NME1 (BioGRID) [PMID 21988832]; NPDC1 (BioGRID/HPRD) [PMID 11042687]; NPM1 (BioGRID) [PMID 12482873]; PCNA (BioGRID) [PMID 7908906, 33961781]; PML (BioGRID) [PMID 12482873]; POLD1 (BioGRID) [PMID 9545286]; POLR3GL (IntAct/BioGRID) [PMID 25416956, 31515488, 32296183]; PPP1CA (BioGRID) [PMID 17274640]; PPP1CB (IntAct/BioGRID) [PMID 17274640]; PPP1CC (IntAct/BioGRID) [PMID 17274640]; PRKAR2A (IntAct) [PMID 16721056]; PRKN (BioGRID) [PMID 24793136]; PSMC1 (BioGRID) [PMID 30217970]; QKI (BioGRID) [PMID 30217970]; RARA (BioGRID/HPRD) [PMID 12482873]; RB1 (BioGRID) [PMID 9003773, 16782892, 17972097]; RBL2 (IntAct/BioGRID/HPRD) [PMID 10572252, 16600870, 26186194, 28514442, 33961781].
CCND3 interacts with RBX1 (BioGRID) [PMID 11311237]; RIGI (BioGRID) [PMID 32513696]; RUNX1 (HPRD) [PMID 16287839]; SH3GLB2 (BioGRID) [PMID 30217970]; SIL1 (BioGRID) [PMID 21988832]; STAP1 (IntAct/BioGRID) [PMID 28514442, 33961781]; TEX11 (BioGRID) [PMID 30217970]; TFIP11 (IntAct/BioGRID) [PMID 25416956, 31515488]; TOP3B (BioGRID) [PMID 35748872]; TSC2 (BioGRID) [PMID 16357142]; TSG101 (BioGRID) [PMID 30217970]; VDR (BioGRID/HPRD) [PMID 16105657, 21988832]; VGLL4 (BioGRID) [PMID 33961781]; ZNF2 (BioGRID) [PMID 26186194].
CCND3 is in a complex with CCND1 (CORUM) [PMID 7903056]; CDK4 (IntAct/CORUM) [PMID 8930396, 9447971, 14681455]; CDK5 (CORUM) [PMID 7903056]; CDK6 (IntAct/CORUM) [PMID 8930396, 9447971, 14681455]; CDKN1A (CORUM) [PMID 7903056, 8930396]; PCNA (CORUM) [PMID 7903056].